BHLHE41 (basic helix-loop-helix family member e41)
Homo sapiens, ChEA3 tissue library, innate immunity

Content: genes co-expressed with the factor in samples of this tissue

Co-expressed genes (300):
ACO1, RHOQ, ADTRP, PDCD6IP, AKR1C3, FGD5, LEPROT, VWA8, GPD2, TBC1D9, SNX10, FMNL2, CPM, CES1, ACOX1, ALAS1, PCOLCE2, AKR1B1, CLDN7, SIRPA, STEAP3, MARCO, OPN3, PRCD, NUS1,
MGST1, SLAMF8, CYP27A1, PGD, RAP1B, TGOLN2, ZBTB7C, CRIM1, CYB5R3, HSD11B1, LTA4H, SLC31A1, KLHL6, ATP6AP1, COLGALT1, MYOF, PSD3, ACOT4, NCEH1, ARHGEF34P, RHOD, CDK5RAP2, NDST1, EML4, OR2A9P,
NCOA4, KYNU, SLC9A1, SLC25A40, PTAFR, MLPH, SERPINA1, PTPN12, ALOX5, CHST11, NCF2, MINDY3, RP11-864I4.1, ACP2, CCIN, SUN2, GSAP, ARHGEF5, SLC47A1, TMEM63A, PLEKHG3, CRYBG1, DLEU7, AKR1C2, CTAGE4,
C1RL, CACUL1, CD82, ERGIC1, CORO2A, ZDHHC3, ADORA2BP1, SNTB1, USO1, TTC7B, TMEM38B, FAR2, ANOS1, TMBIM1, RBP4, SLC11A1, CXCL16, SLC39A8, PLD1, MINK1, IFNAR1, SDCBP, CCL15, ST3GAL1, ABCC3,
CD46, TBC1D2B, MSR1, UXS1, EFR3A, CYBB, BCL2L2, ARAP1, ENPP4, FAIM, SEL1L, CLEC4E, PRKCD, ACOT2, ADO, PKD1L1, NR3C1, IRAK3, SLC6A6, GLRX, MS4A7, TFRC, ADAM10, ATP11A, PAPSS1,
SLC30A1, PLPP3, PCK2, ZFYVE16, SLAIN2, TM9SF4, ACOT6, CTAGE8, SLC71A2, HK3, FCHO2, ATP6V1A, NPTN, VPS37C, ALPK1, CXCL5, SLC39A11, SNX12, HCK, SLC1A7, AP4E1, PLA2G7, CPED1, DMXL2, AHCYL1,
PDE3B, CHDH, CYGB, SIGLEC18P, SERPING1, CHUK, OSBPL11, SLC36A4, NBR1, KLHL2, OSGIN2, GNA14, NR1H3, NCK1, FAM3B, AP000322.53, CH507-396I9.3, ABCG2, RNF13, PKD2, DTX4, TMEM165, KIF16B, FKBP15, AGPS,
LRP10, ACVRL1, SLC7A7, RP11-611L7.2, PPFIA1, LPAR1, ACOT1, ARHGEF28, PPP1R11, PEX12, CCDC9B, SH3PXD2B, PHLDA3, RMDN3, LOC102723475, PAQR5, SPPL2A, AKR1C8, AQP9, CLDN23, OR2A20P, ARSB, PROCR, ARL11, SNX19,
MINPP1, KLHL10, AOC3, GNS, FTH1, MT1F, SLC22A15, ADIPOR1, ATP6V1H, SH3BP5, IL26, TFCP2L1, ALDH2, CERT1, LRRC74A, ATG7, AKR1C7P, CD81, CHM, PLEKHM3, PTPRJ, SLC38A12, SEC22B, IL18, MTMR3,
SUSD6, MITF, LGALS3BP, CTDSP2, GK, CYB5A, LIMK1, AL513122.1, FGR, GALNT6, OSTM1, ABHD2, P2RX7, MT1H, NCF1, TLR1, SGPP1, SMCR8, RAB10, ARL15, UGP2, PRSS33, CUL2, RAPGEF1, C1QB,
TTLL4, MMP14, WASHC5, AC000078.5, SPG21, AP5B1, KB-226F1.5, RNPEP, CAPG, PLXNA1, SLC11A2, FOXO4, HOXB6, ZSWIM4, MT1G, C1S, OR6K3, SHTN1, ATP2C1, VMA22, MLX, PRELID2P1, CLIP4, TTC39B, RP11-162P23.2,
ARRB1, TREML3P, FAM120A, SLC9A7P1, CD44, MTF1, PPARG, CTSH, MOSPD2, GNPTAB, OLR1, ACER3, ERLEC1, IL1A, SLC25A24, SLC30A5, PLEKHB2, RASGRP1, GATAD1, TLR8, TREM1, DCTD, MAPK14, VAT1, CORO1C
